# MCM6 (MCM DNA helicase complex subunit MCM6)

Organism: Saccharomyces cerevisiae
Source: TFLink, small- and large-scale evidence

Targets (311):
APE3, COS5, TEC1, ECM5, ECM10, ARA1, FRE3, TY1A-PL, MRPL24, CAF40, YAH1, SML1, VTC1, TEX1, GND2, MET5, HXT5, TDH1, GLO1, ECM9, MPD2, ECM21, MRPS5, FOX2, CIT3,
MSH4, APA1, ASE1, QNS1, TKL1, STT4, ERB1, RFA1, MCM2, OST5, TY4A-J, COT1, PEP4, EDS1, DCV1, CUR1, VPS71, PCA1, SWF1, JLP2, CTK2, STF2, PPX1, NCE103, TCM62,
HHF1, BUD31, TY1B-ER2, NOT5, UBP9, ECM8, MLH3, SGO1, RAD30, PST2, SNQ2, PMC1, GLC8, ECM11, URB1, TY1A-MR1, SLX4, HSP42, SPB1, CDA1, RGI2, TAT1, COS4, TY1A-ML1, NOC3,
TY2A-DR3, GPI14, ADY4, TY5B, YVH1, SCM3, UBC13, POS5, RVS161, NUP60, PMD1, RGT2, MRX12, PDC1, TY2B-B, MPE1, TOG1, NKP1, ECM4, YHI9, SPC97, MIM1, MRPL28, LSM2, MIC19,
MFA1, SHH3, RCH1, MET14, ELP6, MDH3, TIM44, SRO7, TY1A-ML2, REV1, SPO1, PSH1, GUP1, BDF2, SKO1, LOT5, TY1B-OR, NPP1, SEC20, TY1B-DR4, MRX7, MUD1, YKE4, TY1A-ER2, VIK1,
RPC19, TY2B-OR1, COS8, VMA8, SMC1, PAU7, PES4, STP2, ECM15, SKN1, IDH1, ITT1, XKS1, RTC4, HEM2, AFB1, HRI1, PRP24, YIA6, GSY2, GMC1, ADK1, MRX1, GAL3, REC114,
HXT3, YCS4, PUG1, SGN1, IML1, TY2B-DR3, DCG1, GPA1, SKI6, BOI1, SRP21, AVT1, DNL4, TY1B-ML1, NGL3, TY2A-OR1, HBN1, ERG26, TY1B-GR2, DAL2, IFM1, TY1B-ML2, HTA1, RPC17, ADE2,
DUG3, MIP6, CDC8, NDI1, RLI1, CHZ1, SPO11, PGS1, EMC4, URM1, SEI1, GMC2, TPI1, TY2B-F, ECM18, TY1A-LR3, GDI1, ELF1, ECM22, UBC4, MSO1, COS6, MRPL4, TAF14, SGE1,
VPS28, RRB1, SOK1, SUP35, TY2A-F, LCD1, RTK1, ICL1, TY1B-MR1, RPL9B, COS1, TY1B-PL, APQ13, MIG3, MKK2, LEU2, RPC34, DER1, ZUO1, MDM38, SLN1, GTO3, CLB5, VPS27, TAR1,
TY1A-GR2, NTE1, MER1, PCL9, KSS1, TCD1, PFS1, SWM2, IMD2, FKH2, PUP2, TY1A-DR4, JJJ3, TFC3, CMP2, EGH1, NUP192, HOG1, SCY1, TRX1, TIM10, PHO87, GAL2, PFA3, TFC1,
LAG2, HUR1, ZDS1, FLR1, TY1B-LR3, TIM9, DML1, RIF1, FRE4, YRF1-3, NPR3, APC9, PEX27, YRF1-5, ILV2, YEA4, PWP2, TOA2, RPB2, COQ6, YIH1, TY2A-B, MRPL35, ZIP2, OSH6,
CTT1, PEX22, TAH1, TY1A-OR, UBP16, HSP31, RCE1, ZRC1, MDV1, HHT1, CYR1, IMP3, ERD2, TPD3, DAP2, HOS1, DCS2, TY1A-A, SLI1, PAI3, BER1, DGR2, CYC3, PDR18, LOC1,
UTP22, RRP6, GDH3, YPT53, PAN1, RTT105, SNP1, SPO19, PDC6, ILM1, OSH7
